# VPS33B

Organism: Homo sapiens
Source: miEAA, NPInter mature

microRNAs (29):
- hsa-miR-543
- hsa-miR-1236-3p
- hsa-miR-181a-3p
- hsa-miR-181b-5p
- hsa-miR-181d-5p
- hsa-miR-15a-3p
- hsa-miR-877-3p
- hsa-miR-761
- hsa-miR-424-3p
- hsa-miR-3192-5p
- hsa-miR-4257
- hsa-miR-15b-3p
- hsa-miR-497-3p
- hsa-miR-4298
- hsa-miR-524-3p
- hsa-miR-3188
- hsa-miR-103a-2-5p
- hsa-miR-16-1-3p
- hsa-miR-2278
- hsa-miR-520d-3p
- hsa-miR-374b-3p
- hsa-miR-425-3p
- hsa-miR-4262
- hsa-miR-539-5p
- hsa-miR-107
- hsa-miR-380-3p
- hsa-miR-181c-3p
- hsa-miR-4311
- hsa-miR-195-3p
